# regulation of translational fidelity

Organism: Homo sapiens
Source: Gene Ontology annotations
Aspect: biological process
Evidence codes: IBA biological aspect of ancestor; IEA electronic annotation; IGI genetic interaction

Any process that modulates the ability of the translational apparatus to interpret the genetic code.

Genes annotated directly (5):
- AARSD1 (alanyl-tRNA synthetase domain containing 1): involved in, IBA
- DNAJC2 (DnaJ heat shock protein family (Hsp40) member C2): involved in, IEA
- GATC (glutamyl-tRNA amidotransferase subunit C): involved in, IEA
- RPS5 (ribosomal protein S5): involved in, IGI with EMBL:YJR123W PMID:17901157
- YRDC (yrdC N6-threonylcarbamoyltransferase domain containing): involved in, IBA

Further genes annotated to more specific terms (12):
AARS1, AARS2, DTD1, DTD2, IARS1, IARS2, LARS1, LARS2, PRORSD1P, TARS2, VARS1, VARS2

Identifier: GO:0006450
Synonyms: regulation of translational accuracy
Parent terms: is a regulation of biological quality
Child terms with annotated genes: aminoacyl-tRNA metabolism involved in translational fidelity (13); regulation of cytoplasmic translational fidelity (1)
